# Metastatic Prostate Carcinoma

Organism: Homo sapiens
Source: DisGeNET, all sources
Class: Neoplastic Process

Score 0.1 to 0.3 (5):
KLK3, AR, FOLH1, VAC14, C10orf143

Score below 0.1, mostly text-mined (357):
EZH2, PLAG1, PROS1, NPEPPS, PSAT1, IL6, EGFR, TP53, PSCA, AKT1, CAV1, ERBB2, ERG, IGF1, PIK3CA, PIK3CB, PIK3CD, PIK3CG, PARP1, BRCA1, CD44, COL11A2, HMGB1, HSPG2, CXCL8,
PTEN, SRD5A2, TMPRSS2, TNF, CXCR4, MTA1, MIR141, MIR203A, ACP3, ADRB2, ALB, BMP6, BRCA2, CASP3, CYP19A1, DIO3, DPP4, EDN1, ESR2, GNRH1, HGF, HIF1A, HSP90AA1, IL1B, KRT13,
MMP9, MTRR, MUC1, MYC, NOTCH1, TNFRSF11B, PEBP1, SPARC, SRD5A1, TGFB1, TRAF2, TWIST1, WNT5A, DLK1, TRAF4, DLC1, AGR2, AMACR, CD274, SLC28A3, PAQR7, MIR145, MIR204, AHR, CRYBG1,
BIN1, ANXA2, ASAH1, ATM, BACH1, BGLAP, BLM, BMI1, BMP7, BSG, RUNX2, CD63, CDK2, CDK5, CDKN1A, CDKN1B, CDKN2A, CLU, CCR5, KLF6, CLDN4, CLDN3, CRP, CSE1L, CTBP1,
CTNNB1, CTNND1, CYP1B1, CYP17A1, DPEP1, DRD2, ECE1, EDNRA, EEF1A1, EGF, ERCC1, ESR1, ETV4, F3, FGF2, FGFR2, FLT3LG, FMOD, FN1, FOSB, GAS6, GATA2, NR3C1, GRPR, GSK3B,
MSH6, GTF2H1, HPN, HSD3B1, HSPA5, HSPB1, HSPB2, HYAL1, ICA1, ICAM1, IFI27, IL2, IL6R, IL11, TNFRSF9, IRF1, JAK1, CD82, TNPO1, KRAS, STMN1, LCK, LIF, LIMK1, EPCAM,
MCM7, MAP3K5, MET, MIP, MMP1, MMP2, MMP7, MMP14, MSMB, MSR1, MYO1C, MYO1E, NUCLEOLIN, NKX3-1, NME1, NME2, YBX1, OLR1, PA2G4, PAEP, PRKN, PCBP2, SERPINF1, PFKFB4, PHB1,
PITX2, PLAU, PMS2, PPP1CA, PPP2R1A, PPP2R2C, PTPA, PKN1, MAPK8, MAP2K5, PRSS3, PSAP, PSMD9, PTGS2, RAP1GDS1, RELB, RNASEL, S100A4, SAI1, SATB1, CCL2, SDC1, CXCL12, SHBG, SNAI2,
SMARCE1, SPINK1, SSX2, STAT6, SYK, TBX2, HNF1B, TERT, TFRC, TGM4, TGFBR2, THOP1, TOP2A, TRIO, TTR, UBE2I, VEGFA, VEGFC, VIM, NSD2, TUSC3, GLRA3, SMC1A, PIP5K1A, SPARCL1,
ULK1, AKR1C3, BECN1, ADAM15, ADAM9, TNFRSF11A, IL18R1, SQSTM1, CACNA1G, HSPB3, PRC1, AURKB, KLF4, CD163, LPXN, ATG5, GDF15, BCAR1, KLK4, HDAC6, LRPPRC, TRAP1, EBI3, FLOT1, ABCC4,
PAK4, CITED2, SEMA3A, NDRG1, HOXB13, CAP1, CIB1, ZNRD2, PDLIM5, KHDRBS1, CXCR6, CTCF, DCTN6, DLL3, GLIPR1, PRDM4, DKK1, KDM6B, SIRT3, COMMD3, SUZ12, SMUG1, NUP62, SPDEF, STEAP1,
GNMT, FLVCR1, SENP1, UBIAD1, RMC1, BICRA, PCA3, SOST, TMED7, RDH11, RMDN1, SLC45A2, DCTN4, CDK12, PARP14, ASPN, RMDN3, CAMK2N1, TRPV6, SAGE1, SYBU, DCAF6, PMEPA1, SLC12A9, PNPLA2,
CHD8, SFMBT2, CXCL16, ELAC2, ARHGAP9, TRPM8, FSD1, MUL1, RNASEH2B, SRD5A3, PALB2, E2F8, CMIP, DIAPH3, PARP9, FSD1L, REG4, KAT8, PROK1, HAVCR2, WNT3A, PYGO2, GLYATL1, CTCFL, RMDN2,
DTX3L, DAB2IP, CBLL2, NEAT1, HMGN2P46, CAVIN1, LYPD5, TICAM2, LINC01194, MIRLET7B, MIR135A1, MIR206, MIR21, MIR23B, MIR29A, MIR34A, MIR34B, MIR96, MIR151A, MIR338, PALM2AKAP2, MIR375, MIR409, LINC00273, NME1-NME2,
SSX2B, PCAT18, MIR543, MIR1246, TMED7-TICAM2, TMX2-CTNND1, H3P23

UMLS: C0936223
